Organism: Homo sapiens
Source: miEAA, NPInter mature

microRNAs (12):
hsa-miR-16-1-3p hsa-miR-19b-2-5p hsa-miR-2052 hsa-miR-3065-3p hsa-miR-3115 hsa-miR-3120-3p hsa-miR-4328 hsa-miR-488-3p hsa-miR-545-3p hsa-miR-548l hsa-miR-561-3p hsa-miR-568

microRNA set: JAK2
